X-linked dystonia-parkinsonism
Homo sapiens, Orphanet rare diseases and associated genes

X-linked dystonia-parkinsonism (XDP) is a neurodegenerative movement disorder characterized by adult-onset parkinsonism that is frequently accompanied by focal dystonia, which becomes generalized over time, and that has a highly variable clinical course.

Identifier: ORPHA:53351
Parent terms: is a Rare parkinsonian syndrome due to genetic neurodegenerative disease; is a Persistent combined dystonia; is a Rare parkinsonian syndrome due to neurodegenerative disease

Associated genes (1):
- TAF1 (TATA-box binding protein associated factor 1): disease-causing germline mutation(s)
